Compound: CENISERTIB
Species: Homo sapiens
Database: Probes & Drugs

Targets (115):
- ABL1 (ABL proto-oncogene 1, non-receptor tyrosine kinase): biochemical pActivity 7.4
- ACVR1 (activin A receptor type 1): biochemical pActivity 7.4
- ALK (ALK receptor tyrosine kinase): biochemical pActivity 7.5
- AURKA (aurora kinase A): biochemical pActivity 8.4
- AURKB (aurora kinase B): inhibitor; drug target
- AURKC (aurora kinase C): inhibitor; drug target
- AXL (AXL receptor tyrosine kinase): biochemical pActivity 7.6
- BLK (BLK proto-oncogene, Src family tyrosine kinase): biochemical pActivity 8.1
- BRSK1 (BR serine/threonine kinase 1): biochemical pActivity 7.8
- BTK (Bruton tyrosine kinase): biochemical pActivity 7.6
- CAMK2A (calcium/calmodulin dependent protein kinase II alpha): biochemical pActivity 5.7
- CAMK2B (calcium/calmodulin dependent protein kinase II beta): biochemical pActivity 5.3
- CAMK2D (calcium/calmodulin dependent protein kinase II delta): biochemical pActivity 6.9
- CAMK2G (calcium/calmodulin dependent protein kinase II gamma): biochemical pActivity 6.8
- CDC42BPA (CDC42 binding protein kinase alpha): biochemical pActivity 5.7
- CDC7 (cell division cycle 7): biochemical pActivity 6.0
- CDK1 (cyclin dependent kinase 1): biochemical pActivity 6.0
- CDK2 (cyclin dependent kinase 2): biochemical pActivity 6.3
- CDK5 (cyclin dependent kinase 5): biochemical pActivity 6.5
- CDK7 (cyclin dependent kinase 7): biochemical pActivity 6.6
- CHEK1 (checkpoint kinase 1): biochemical pActivity 7.0
- CHEK2 (checkpoint kinase 2): biochemical pActivity 8.6
- CLK2 (CDC like kinase 2): biochemical pActivity 6.5
- CLK4 (CDC like kinase 4): biochemical pActivity 7.0
- CSF1R (colony stimulating factor 1 receptor): biochemical pActivity 6.9
- CSNK1D (casein kinase 1 delta): biochemical pActivity 5.6
- CSNK1G1 (casein kinase 1 gamma 1): biochemical pActivity 6.8
- CSNK1G2 (casein kinase 1 gamma 2): biochemical pActivity 6.6
- CSNK1G3 (casein kinase 1 gamma 3): biochemical pActivity 5.7
- DAPK3 (death associated protein kinase 3): biochemical pActivity 6.9
- DCLK1 (doublecortin like kinase 1): biochemical pActivity 5.4
- DYRK1B (dual specificity tyrosine phosphorylation regulated kinase 1B): biochemical pActivity 6.1
- EGFR (epidermal growth factor receptor): biochemical pActivity 7.1
- ERBB2 (erb-b2 receptor tyrosine kinase 2): biochemical pActivity 6.9
- ERBB4 (erb-b2 receptor tyrosine kinase 4): biochemical pActivity 8.1
- FER (FER tyrosine kinase): biochemical pActivity 7.1
- FGFR1 (fibroblast growth factor receptor 1): biochemical pActivity 8.1
- FGFR3 (fibroblast growth factor receptor 3): biochemical pActivity 7.7
- FLT1 (fms related receptor tyrosine kinase 1): biochemical pActivity 8.1
- FLT3 (fms related receptor tyrosine kinase 3): biochemical pActivity 7.2
- FLT4 (fms related receptor tyrosine kinase 4): biochemical pActivity 8.3
- FRK (fyn related Src family tyrosine kinase): biochemical pActivity 6.7
- FYN (FYN proto-oncogene, Src family tyrosine kinase): biochemical pActivity 8.1
- HIPK2 (homeodomain interacting protein kinase 2): biochemical pActivity 6.6
- HIPK4 (homeodomain interacting protein kinase 4): biochemical pActivity 6.4
- IGF1R (insulin like growth factor 1 receptor): biochemical pActivity 6.3
- IKBKE (inhibitor of nuclear factor kappa B kinase subunit epsilon): biochemical pActivity 6.3
- INSR (insulin receptor): biochemical pActivity 6.9
- IRAK1 (interleukin 1 receptor associated kinase 1): biochemical pActivity 8.0
- IRAK4 (interleukin 1 receptor associated kinase 4): biochemical pActivity 7.1
- ITK (IL2 inducible T cell kinase): biochemical pActivity 7.6
- JAK2 (Janus kinase 2): biochemical pActivity 8.0
- JAK3 (Janus kinase 3): biochemical pActivity 7.3
- KDR (kinase insert domain receptor): biochemical pActivity 8.1
- KIT (KIT proto-oncogene, receptor tyrosine kinase): biochemical pActivity 6.8
- LCK (LCK proto-oncogene, Src family tyrosine kinase): biochemical pActivity 8.2
- LIMK1 (LIM domain kinase 1): biochemical pActivity 7.8
- LRRK2 (leucine rich repeat kinase 2): biochemical pActivity 9.2
- LTK (leukocyte receptor tyrosine kinase): biochemical pActivity 7.8
- LYN (LYN proto-oncogene, Src family tyrosine kinase): biochemical pActivity 7.9
- MAP2K1 (mitogen-activated protein kinase kinase 1): biochemical pActivity 7.3
- MAP2K2 (mitogen-activated protein kinase kinase 2): biochemical pActivity 7.1
- MAP3K20 (mitogen-activated protein kinase kinase kinase 20): biochemical pActivity 7.0
- MAP4K2 (mitogen-activated protein kinase kinase kinase kinase 2): biochemical pActivity 8.3
- MAP4K4 (mitogen-activated protein kinase kinase kinase kinase 4): biochemical pActivity 7.3
- MAP4K5 (mitogen-activated protein kinase kinase kinase kinase 5): biochemical pActivity 8.0
- MAPK8 (mitogen-activated protein kinase 8): biochemical pActivity 7.5
- MAPK9 (mitogen-activated protein kinase 9): biochemical pActivity 6.9
- MARK2 (microtubule affinity regulating kinase 2): biochemical pActivity 6.5
- MARK3 (microtubule affinity regulating kinase 3): biochemical pActivity 7.9
- MATK (megakaryocyte-associated tyrosine kinase): biochemical pActivity 7.2
- MELK (maternal embryonic leucine zipper kinase): biochemical pActivity 7.1
- MET (MET proto-oncogene, receptor tyrosine kinase): biochemical pActivity 6.4
- MINK1 (misshapen like kinase 1): biochemical pActivity 7.4
- MKNK2 (MAPK interacting serine/threonine kinase 2): biochemical pActivity 6.8
- MST1R (macrophage stimulating 1 receptor): biochemical pActivity 8.4
- NEK2 (NIMA related kinase 2): biochemical pActivity 6.2
- NEK4 (NIMA related kinase 4): biochemical pActivity 6.4
- NTRK2 (neurotrophic receptor tyrosine kinase 2): biochemical pActivity 5.9
- PAK1 (p21 (RAC1) activated kinase 1): biochemical pActivity 5.5
- PAK4 (p21 (RAC1) activated kinase 4): biochemical pActivity 6.1
- PDGFRA (platelet derived growth factor receptor alpha): biochemical pActivity 8.0
- PDGFRB (platelet derived growth factor receptor beta): biochemical pActivity 8.4
- PDPK1 (3-phosphoinositide dependent protein kinase 1): biochemical pActivity 7.1
- PIM3 (Pim-3 proto-oncogene, serine/threonine kinase): biochemical pActivity 5.3
- PKN2 (protein kinase N2): biochemical pActivity 7.3
- PLK4 (polo like kinase 4): biochemical pActivity 8.2
- PRKAA1 (protein kinase AMP-activated catalytic subunit alpha 1): biochemical pActivity 9.0
- PRKACA (protein kinase cAMP-activated catalytic subunit alpha): biochemical pActivity 6.5
- PRKCD (protein kinase C delta): biochemical pActivity 7.0
- PRKCG (protein kinase C gamma): biochemical pActivity 6.7
- PRKCI (protein kinase C iota): biochemical pActivity 5.9
- PRKCQ (protein kinase C theta): biochemical pActivity 7.2
- PRKCZ (protein kinase C zeta): biochemical pActivity 5.3
- PRKD2 (protein kinase D2): biochemical pActivity 7.5
- PRKD3 (protein kinase D3): biochemical pActivity 7.3
- PRKG1 (protein kinase cGMP-dependent 1): biochemical pActivity 5.8
- PRKX (protein kinase cAMP-dependent X-linked catalytic subunit): biochemical pActivity 6.3
- PTK2B (protein tyrosine kinase 2 beta): biochemical pActivity 7.1
- RET (ret proto-oncogene): biochemical pActivity 8.9
- ROCK1 (Rho associated coiled-coil containing protein kinase 1): biochemical pActivity 7.3
- ROCK2 (Rho associated coiled-coil containing protein kinase 2): biochemical pActivity 7.4
- ROS1 (ROS proto-oncogene 1, receptor tyrosine kinase): biochemical pActivity 8.6
- RPS6KB1 (ribosomal protein S6 kinase B1): biochemical pActivity 6.5
- SGK2 (serum/glucocorticoid regulated kinase 2): biochemical pActivity 5.8
- SRC (SRC proto-oncogene, non-receptor tyrosine kinase): biochemical pActivity 8.0
- STK17A (serine/threonine kinase 17a): biochemical pActivity 8.1
- STK3 (serine/threonine kinase 3): biochemical pActivity 7.9
- SYK (spleen associated tyrosine kinase): biochemical pActivity 6.2
- TAOK1 (TAO kinase 1): biochemical pActivity 7.1
- TBK1 (TANK binding kinase 1): biochemical pActivity 7.1
- TNK2 (tyrosine kinase non receptor 2): biochemical pActivity 7.6
- TSSK1B (testis specific serine kinase 1B): biochemical pActivity 7.0
- TSSK2 (testis specific serine kinase 2): biochemical pActivity 6.6
- TYK2 (tyrosine kinase 2): biochemical pActivity 8.2
